Gene set: methyl-CpG binding
Species: Homo sapiens
Database: Harmonizome dataset GO Molecular Function Annotations 2023
Description: Interacting selectively and non-covalently with a methylated cytosine/guanine dinucleotide. (Gene Ontology, GO_0008327)
Link: http://amigo.geneontology.org/amigo/term/GO:0008327
Set type: molecular function
Association: gene-molecular function associations from curated gene annotations
Measurement: association by literature curation

Genes (30):
- CDX1 (caudal type homeobox 1)
- CDX2 (caudal type homeobox 2)
- CHTOP (chromatin target of PRMT1)
- CXXC4 (CXXC finger protein 4)
- CXXC5 (CXXC finger protein 5)
- DPEP1 (dipeptidase 1)
- ERH (ERH mRNA splicing and mitosis factor)
- HOXB13 (homeobox B13)
- LHX4 (LIM homeobox 4)
- LOC729458
- LRWD1 (leucine rich repeats and WD repeat domain containing 1)
- MBD2 (methyl-CpG binding domain protein 2)
- MBD3 (methyl-CpG binding domain protein 3)
- MBD3L1 (methyl-CpG binding domain protein 3 like 1)
- MBD3L2 (methyl-CpG binding domain protein 3 like 2)
- MBD3L3 (methyl-CpG binding domain protein 3 like 3)
- MBD3L4 (methyl-CpG binding domain protein 3 like 4)
- MBD3L5 (methyl-CpG binding domain protein 3 like 5)
- MECP2 (methyl-CpG binding protein 2)
- PRMT1 (protein arginine methyltransferase 1)
- PRMT5 (protein arginine methyltransferase 5)
- TET1 (tet methylcytosine dioxygenase 1)
- TET3 (tet methylcytosine dioxygenase 3)
- UHRF1 (ubiquitin like with PHD and ring finger domains 1)
- WDR77 (WD repeat domain 77)
- ZBTB21 (zinc finger and BTB domain containing 21)
- ZBTB33 (zinc finger and BTB domain containing 33)
- ZBTB38 (zinc finger and BTB domain containing 38)
- ZBTB4 (zinc finger and BTB domain containing 4)
- ZCWPW1 (zinc finger CW-type and PWWP domain containing 1)
